Organism: Homo sapiens
Source: miEAA, miRTarBase mature

microRNAs (13):
hsa-miR-4635, hsa-miR-149-3p, hsa-miR-1264, hsa-miR-1249-5p, hsa-miR-3616-5p, hsa-miR-6797-5p, hsa-miR-573, hsa-miR-6785-5p, hsa-miR-1178-5p, hsa-miR-6515-5p, hsa-miR-6883-5p, hsa-miR-4728-5p, hsa-miR-6825-5p

microRNA set: CD200R1
